# embryonic lethality

Organism: Mus musculus
Source: Mouse Genome Informatics, Mammalian Phenotype annotations of single-gene genotypes
Further genes annotated only to more specific terms: 2299

death of an animal within the embryonic period prior to organogenesis (Mus: prior to E14)

Genes whose perturbation gives this phenotype (59):
- a (nonagouti): a<x>/a<x>; A<y>/A<y>
- Alg13 (asparagine-linked glycosylation 13): Alg13<Gt(P035H04)Wrst>/Y
- Apc (APC, WNT signaling pathway regulator): Apc<tm2Mmt>/Apc<tm2Mmt> PMID:12645927
- Aurkb (aurora kinase B): Aurkb<tm1.2Mama>/Aurkb<tm2.2Mama> PMID:21613325
- Axin1 (axin 1): Axin1<tm1.2Dic>/Axin1<tm1.2Dic> PMID:21344612
- Birc6 (baculoviral IAP repeat-containing 6): Birc6<m1Anu>/Birc6<m1Anu>
- Blite: Blite/Blite
- Bstk: Bstk/Bstk
- Cimap2 (ciliary microtubule associated protein 2): Cimap2<tm1a(KOMP)Wtsi>/Cimap2<tm1a(KOMP)Wtsi> PMID:25883318
- cspr: cspr/cspr
- Ddx21 (DExD box helicase 21): Ddx21<m1Anu>/Ddx21<m1Anu>
- Dgcr8 (DGCR8, microprocessor complex subunit): Dgcr8<em1Ysa>/Dgcr8<em1Ysa> PMID:36197846
- Dzip3 (DAZ interacting protein 3, zinc finger): Dzip3<m1Anu>/Dzip3<m1Anu>
- Erc1 (ELKS/RAB6-interacting/CAST family member 1): Erc1<Gt(RRF343)Byg>/Erc1<Gt(RRF343)Byg> PMID:20932476
- Ext1 (exostosin glycosyltransferase 1): Ext1<tm1.2Vcs>/Ext1<tm1.2Vcs> PMID:20080592
- Fadd (Fas associated via death domain): Fadd<tm1.1Mpa>/Fadd<tm1.1Mpa> PMID:21068410
- Fzr1 (fizzy and cell division cycle 20 related 1): Fzr1<tm1.2Stge>/Fzr1<tm1.2Stge> PMID:19861496
- Gli3 (GLI-Kruppel family member GLI3): Gli3<Mos1>/Gli3<Mos1> PMID:18397875
- Haus3 (HAUS augmin-like complex, subunit 3): Haus3<L5Jcs31>/Haus3<L5Jcs31> PMID:21118569
- Ilf2 (interleukin enhancer binding factor 2): Ilf2<tm1Pnk>/Ilf2<tm1Pnk> PMID:20051514
- Jup (junction plakoglobin): Jup<tm1.2Glr>/Jup<tm1.2Glr> PMID:21245375
- Kidins220 (kinase D-interacting substrate 220): Kidins220<tm1.1Mvc>/Kidins220<tm1.1Mvc> PMID:19449316
- Kif1b (kinesin family member 1B): Kif1b<Gt(XC445)Byg>/Kif1b<Gt(XC445)Byg>
- Kitl (kit ligand): Kitl<Sl-18H>/Kitl<Sl-18H>
- Knl1 (kinetochore scaffold 1): Knl1<m1Anu>/Knl1<m1Anu>
- Ltn1 (listerin E3 ubiquitin protein ligase 1): Ltn1<Gt(RRR322)Byg>/Ltn1<Gt(RRR322)Byg> PMID:19196968
- Mcm5 (minichromosome maintenance complex component 5): Mcm5<m1Anu>/Mcm5<m1Anu>
- Mib1 (MIB E3 ubiquitin protein ligase 1): Mib1<tm1Kong>/Mib1<tm1Kong> PMID:18043734
- Mir205 (microRNA 205): Mir205<tm1.1Mtm>/Mir205<tm1.1Mtm> PMID:22570807
- Mms22l (MMS22-like, DNA repair protein): Mms22l<tm1a(EUCOMM)Wtsi>/Mms22l<tm1a(EUCOMM)Wtsi> PMID:24652767
- Mthfd1l (methylenetetrahydrofolate dehydrogenase (NADP+ dependent) 1-like): Mthfd1l<tm1b(EUCOMM)Wtsi>/Mthfd1l<tm1b(EUCOMM)Wtsi> PMID:23267094
- Mtor (mechanistic target of rapamycin kinase): Mtor<tm1.1Clyn>/Mtor<tm1.1Clyn> PMID:20388826
- Mut1154: Mut1154/Mut1154
- Mut1397: Mut1397/Mut1397
- Mut579: Mut579/Mut579
- Ngly1 (N-glycanase 1): Ngly1<em9Lutzy>/Ngly1<em9Lutzy>; Ngly1<em10Lutzy>/Ngly1<em10Lutzy>
- Nip7 (NIP7, nucleolar pre-rRNA processing protein): Nip7<m1Anu>/Nip7<m1Anu>
- Notch1 (notch 1): Notch1<tm1.1(cre/ERT2)Sat>/Notch1<tm1.1(cre/ERT2)Sat> PMID:21991352
- Notch2 (notch 2): Notch2<tm1.1(cre/ERT2)Sat>/Notch2<tm1.1(cre/ERT2)Sat> PMID:21991352
- Pan2 (PAN2 poly(A) specific ribonuclease subunit): Pan2<m1Anu>/Pan2<m1Anu>
- Pax3 (paired box 3): Pax3<Rwa>/Pax3<Rwa> PMID:28043919
- Pnpt1 (polyribonucleotide nucleotidyltransferase 1): Pnpt1<tm1.1Teit>/Pnpt1<tm1.1Teit> PMID:20691904
- Pofut2 (protein O-fucosyltransferase 2): Pofut2<tm2Bch>/Pofut2<tm2Bch> PMID:27297885
- Prc1 (protein regulator of cytokinesis 1): Prc1<m1Anu>/Prc1<m1Anu>
- Pten (phosphatase and tensin homolog): Pten<tm1.1Mro>/Pten<tm1.1Mro> PMID:12091320
- Rab7 (RAB7, member RAS oncogene family): Rab7<tm1.2Ale>/Rab7<tm1.2Ale> PMID:23615463
- Rad9a (RAD9 checkpoint clamp component A): Rad9a<tm1.1(KOMP)Wtsi>/Rad9a<tm1.1(KOMP)Wtsi> PMID:27671873
- Rtn4 (reticulon 4): Rtn4<tm2.1Matl>/Rtn4<tm2.1Matl> PMID:12718856
- Runx1 (runt related transcription factor 1): Runx1<tm1Spe>/Runx1<tm1Yg> PMID:20139099
- Siva1 (SIVA1, apoptosis-inducing factor): Siva1<tm1.2Att>/Siva1<tm1.2Att> PMID:25813352
- Smg6 (SMG6 nonsense mediated mRNA decay factor): Smg6<Tg(SMN1*delta5)1Pks>/Smg6<Tg(SMN1*delta5)1Pks>
- Stip1 (stress-induced phosphoprotein 1): Stip1<tm1.1Mamp>/Stip1<tm1.1Mamp> PMID:23729591
- T (brachyury, T-box transcription factor T): T<Wis>/T<Wis> PMID:3422415
- t (t-complex): t<ks1>/t<ks1> PMID:3678828; t<h20>/t<h20> PMID:924142; t<h20>/t<6> PMID:924142
- Tal1 (T cell acute lymphocytic leukemia 1): Tal1<tm1(tTA)Bock>/Tal1<tm1(tTA)Bock> PMID:16675709
- Tamm41 (TAM41 mitochondrial translocator assembly and maintenance homolog): Tamm41<tm1b(KOMP)Wtsi>/Tamm41<tm1b(KOMP)Wtsi>
- Tbck (TBC1 domain containing kinase): Tbck<tm1b(EUCOMM)Hmgu>/Tbck<tm1b(EUCOMM)Hmgu> PMID:37353954
- Tnpo3 (transportin 3): Tnpo3<m1Anu>/Tnpo3<m1Anu>
- Triobp (TRIO and F-actin binding protein): Triobp<Gt(RRE310)Byg>/Triobp<Gt(RRE310)Byg> PMID:20510926; Triobp<Gt(YHB226)Byg>/Triobp<Gt(YHB226)Byg> PMID:20510926

Identifier: MP:0008762
Synonyms: embryonic death
Parent terms: is a prenatal lethality prior to heart atrial septation
Child terms with annotated genes: embryonic lethality during organogenesis (901); embryonic lethality, complete penetrance (1688); embryonic lethality, incomplete penetrance (414); embryonic lethality prior to tooth bud stage (1412)
